Disease: complex cortical dysplasia with other brain malformations 4
Species: Rattus norvegicus
Database: Rat Genome Database disease ontology annotations
Description: A complex cortical dysplasia with other brain malformations that has material basis in autosomal dominant inheritance of heterozygous mutation in the tubulin gamma 1 gene on chromosome 17q21.
Identifier: DOID:0090138
Synonyms: CDCBM4
Parent terms: is a autosomal dominant disease; is a complex cortical dysplasia with other brain malformations
Evidence codes: ISO sequence orthology; ISS sequence or structural similarity

Genes annotated directly (1):
- Tubg1 (tubulin, gamma 1): ISO from OMIM; ISO from ClinVar PMID:25741868; ISS from MouseDO
